Organism: Xenopus tropicalis
Source: Alliance of Genome Resources disease annotations
Evidence codes: IEA electronic annotation

Associated genes (1):
- racgap1 (Rac GTPase activating protein 1): implicated via orthology, IEA based on RACGAP1 (Hsa)

Disease: congenital dyserythropoietic anemia type IIIb
A congenital dyserythropoietic anemia characterized by macrocytic anemia, aberrant giant multinucleated erythroblasts in the bone marrow, and skull defects secondary to severe anemia with ineffective erythropoiesis and that has material basis in homozygous or compound heterozygous mutation in the RACGAP1 gene on chromosome 12q13.
Identifier: DOID:0051001
Synonyms: CDAN3B; CDA type IIIb; congenital dyserythropoietic anemia type IIIb, autosomal recessive
Parent terms: is a autosomal recessive disease; is a congenital dyserythropoietic anemia
